Organism: Homo sapiens
Source: Enrichr library DepMap CRISPR GeneDependency CellLines 2023
Set type: genes whose CRISPR knockout reduces the fitness of a cancer cell line
Resource: https://depmap.org/

Genes (708):
AAAS AARS2 AASDHPPT ABHD11 ACACA ACAD9 ACP1 ACSL3 ADAT2 ADSS2 AGPAT2 AGPS AHDC1 AIFM1 AIFM2 AK2 AKIRIN1 AKTIP ALAD ALAS1 ALG12 ALG6 ALG8 ALG9 ALX3
ANKH ANKRD11 ANKRD49 ANKRD52 AP3B1 APC ARID1A ARID1B ARID2 ASB3 ASCC3 ATAD5 ATF7 ATIC ATMIN ATP13A1 ATP1B3 ATP2B1 ATP5ME ATP5MG ATP5PF ATP5PO ATP6V0A2 ATRX ATXN10
ATXN1L AURKAIP1 AVEN BAP1 BAZ1B BCL7A BCS1L BECN1 BIRC2 BLTP2 BMI1 BRAP BRD2 BRIP1 BRMS1 BRPF1 BTAF1 C18ORF21 C1QBP CAB39 CABIN1 CAD CAMLG CARM1 CARNMT1
CARS2 CBFB CBX2 CCDC12 CCDC47 CCDC93 CCM2 CCNC CCND3 CCNT1 CD19 CD79A CD79B CD81 CDC42SE1 CDCA3 CDH15 CDIN1 CDK13 CDK6 CDS2 CENPO CENPP CEP55 CEP85
CHCHD3 CHD1 CHD7 CHD8 CHTF8 CKS2 CLCC1 CLUH CMC1 CMIP CNOT11 CNOT2 COA5 COA6 COA7 COASY COG4 COMMD3 COP1 COQ2 COQ3 COQ5 COQ6 COQ7 COX10
COX11 COX14 COX5B COX6B1 COX6C COXFA4 CPOX CRAMP1 CREB1 CREBBP CSDE1 CSK CTAGE9 CTDNEP1 CUL2 CXXC1 CYC1 CYP4F11 DARS2 DAXX DCAF15 DCP2 DCPS DCTD DCTN1
DDA1 DDI2 DDX1 DDX28 DDX31 DERL1 DERL2 DET1 DHODH DHX29 DHX35 DICER1 DIDO1 DLD DLST DMRTB1 DNAJB11 DNAJB6 DNAJC2 DNAJC3 DNLZ DOLK DOT1L DPH1 DPH6
DPY30 DRAP1 DROSHA DYNC1LI1 E2F4 EARS2 EBF1 ECSIT EDC4 EEF1D EEFSEC EGR2 EIF3K EIF3L EIF4E2 EIF5AL1 EIF5B ELAVL1 ELF1 ELOF1 EMC4 EMC6 ENDOG ENO1 EPC1
EPC2 ERAL1 ERCC4 ERG ERGIC1 EZH2 FAAP100 FAF2 FAM25A FAM50A FANCA FANCC FANCI FANCL FARS2 FASTKD5 FBXL5 FBXO11 FH FIS1 FKBP1A FLCN FLI1 FOXRED1 FPGS
GALE GANAB GART GATB GATC GCLC GCLM GCSH GET1 GET4 GFM1 GFM2 GGTLC1 GIGYF2 GJA3 GLRX5 GNPTAB GON4L GOT2 GPBP1 GPI GRSF1 GSS GTF2H5 GTPBP3
H2AC7 H2BC14 H2BC3 H3C4 HCCS HEATR3 HEMK2 HIF1AN HIGD2A HK2 HMBS HNRNPA0 HNRNPA1 HNRNPA1L2 HNRNPA2B1 HNRNPD HOXC13 HOXD12 HSD17B10 HSD17B12 HSPA14 IBA57 ID3 IDI1 IGLL1
IGLON5 IKZF1 IMMT IMPDH2 INTS13 INTS14 INTS15 IPPK IRF2 IRF2BP1 IRF2BP2 IRF4 ISCA1 ITPK1 IWS1 KCTD10 KDM5C KDM8 KGD4 KIF14 KLRC2 KMT2A KMT2B KMT2D KRAS
KRTAP5-3 KRTAP9-6 LAGE3 LAMTOR1 LAMTOR4 LARS2 LCE1B LENG1 LENG8 LIAS LIG1 LIN7C LIPT1 LIPT2 LRP8 LSM14A LYSET LZTR1 MAFK MALL MANF MAPKAP1 MARCHF5 MATR3 MBTD1
MBTPS2 MCAT MDH2 MDM2 MDM4 MEAF6 MECR MED10 MED15 MED16 MED24 MEF2C MEN1 METTL1 METTL17 MGAT1 MICOS10 MICOS13 MINDY2 MIOS MLLT1 MMGT1 MNT MOGS MORF4L1
MRE11 MRM2 MRPL11 MRPL12 MRPL14 MRPL16 MRPL18 MRPL2 MRPL20 MRPL22 MRPL23 MRPL24 MRPL28 MRPL3 MRPL42 MRPL46 MRPL47 MRPL48 MRPL52 MRPL58 MRPL9 MRPS17 MRPS18B MRPS2 MRPS25
MRPS26 MRPS27 MRPS28 MRPS30 MRPS33 MRPS35 MRPS6 MRPS7 MSI2 MSL1 MT2A MTA2 MTF1 MTF2 MTFMT MTG1 MTHFD1 MTIF2 MTRF1L MTRFR MUC5B MXRA7 MYB MYBL2 NAMPT
NARS2 NCKAP1L NCLN NDRG3 NDUFA1 NDUFA10 NDUFA13 NDUFA2 NDUFA6 NDUFA8 NDUFA9 NDUFAF3 NDUFAF4 NDUFB11 NDUFB4 NDUFB5 NDUFB8 NDUFC1 NDUFS1 NDUFS2 NDUFS7 NDUFV1 NDUFV2 NIPBL NKTR
NMNAT1 NOA1 NONO NR2C2AP NSMCE1 NSMCE4A NSRP1 NSUN4 NUP37 NXT1 OGA OR10A4 OR1D5 OR2T8 OR5L2 ORC3 OST4 OTUB1 OXSM PABIR1 PAPOLA PARS2 PAX5 PAXIP1 PBX2
PC PCYT2 PDCD6IP PDE7A PDS5A PDXK PEDS1 PET100 PET117 PEX10 PFAS PGAP6 PGM3 PHC2 PHF12 PHF23 PI4KB PIGC PIK3AP1 PIK3CD PIK3R1 PIK3R4 PMM2 PMVK PNKP
POLG POLG2 POLR1G POLR2M POM121 POT1 POTEF PPA2 PPCDC PPCS PPM1G PPP3R1 PPY PQBP1 PRAMEF18 PRAMEF20 PRB2 PRCC PRDX6 PREPL PRKRIP1 PRORP PRPF39 PRR22 PSMG1
PSTK PTBP1 PTCD1 PTEN PTMS PTTG1 PUS3 QRSL1 RAB10 RAB6A RAB7A RAD51B RALBP1 RANBP1 RANBP3 RARS2 RBFA RBM10 RBM12 RBM33 RBSN RER1 RERE REV3L REXO2
RFFL RFK RFWD3 RHBDF1 RHOA RHOH RICTOR RNASEH2A RNASEH2C RNF168 RNF40 RPIA RPP25L RPRD1B RPUSD4 RRAGA RREB1 RRP36 RSRC2 RTN4IP1 RTTN RUNX1 SAFB SAMD4B SCAF1
SCLY SDHA SDHAF2 SDHB SEC62 SEL1L SEPHS1 SEPHS2 SEPSECS SETD1B SETD2 SFTA2 SINHCAF SLC16A1 SLC25A1 SLC25A19 SLC25A25 SLC25A26 SLC25A38 SLC25A51 SLC31A1 SLC33A1 SLC3A2 SLC4A7 SLC52A2
SLC7A11 SLC7A5 SLIRP SLX4 SMARCA4 SMARCC1 SMARCD1 SMIM3 SNRNP48 SP2 SPAG5 SPCS1 SPI1 SPMAP1 SS18 SSBP1 SSH2 SSX5 STAG2 STK40 STRIP1 STT3A STUB1 SURF4 SUZ12
SVBP SYK TACC3 TADA1 TAF13 TAF3 TAF4 TAF5L TAFAZZIN TCF3 TEDC1 TEDC2 TEFM TEKT4 TFAP4 TFB1M TFG TGFBRAP1 THAP12 THAP3 THOC6 THRA TIMMDC1 TKT TM2D1
TMEM11 TMEM242 TMEM41B TMX2 TNNT2 TOP2B TOX4 TPK1 TPRKB TRAF2 TRIM28 TRIP13 TRIT1 TRMT10C TRMT6 TRMT61A TRNAU1AP TRUB2 TSC1 TSFM TSPYL5 TUBD1 TUBE1 TUFM TWNK
UBAP2L UBE2G2 UBE2T UBE2V1 UBE3D UCN UGP2 UMPS UNK UQCR10 UQCR11 UQCRB UQCRQ UROS USE1 USF2 USP17L10 USP17L13 USP34 UTP14A UXS1 VEZF1 VEZT VMA21 VPREB1
VPS16 VPS29 VPS39 VPS45 VPS52 VPS53 VPS8 WAC WAPL WARS2 WASHC3 WDR20 WDR26 WDR48 WDR59 XRCC2 YBEY YEATS2 ZC3H13 ZC3H3 ZC3H4 ZEB2 ZMYND8 ZNF143 ZNF217
ZNF468 ZNF479 ZNF608 ZNF680 ZNF687 ZNF91 ZNF98 ZNHIT1

Set: RCH-ACV
